# retromer, cargo-selective complex

Organism: Macaca mulatta
Source: Gene Ontology annotations
Aspect: cellular component
Evidence codes: IBA biological aspect of ancestor; IEA electronic annotation

The trimeric subcomplex of the retromer, believed to be closely associated with the membrane. This trimeric complex is responsible for recognizing and binding to cargo molecules. The complex comprises three Vps proteins in both yeast and mammalian cells: Vps35p, Vps29p, and Vps26p in yeast, and VPS35, VPS29 and VPS26A or VPS26B in mammals.

Genes annotated directly (4):
- VPS26A (VPS26, retromer complex component A): part of, IBA; IEA
- VPS26B (VPS26, retromer complex component B): part of, IBA
- VPS29 (VPS29 retromer complex component): part of, IEA
- VPS35 (VPS35 retromer complex component): part of, IEA

Identifier: GO:0030906
Synonyms: cargo-selective retromer subcomplex; retromer complex, inner shell; retromer CSC; retromer, cargo recognition complex; retromer, CRC
Parent terms: is a membrane protein complex; part of retromer complex
